Transcription factor: E4F1 (E4F transcription factor 1)
Species: Homo sapiens
Database: ChEA3 tissue library, endocrine glands
Content: genes co-expressed with the factor in samples of this tissue

Co-expressed genes (300):
AKAP8L, RP5-966M1.6, PILRB, RTEL1-TNFRSF6B, MIB2, SGSM2, MAPK8IP3, PRPF40B, MATCAP1, PNPLA7, STK36, ACIN1, SNRNP70, NPIPA1, TAF1C, TBC1D3L, NOXA1, TAFAZZIN, CCNL2, EML3, ZNF692, GSTM2, FHIP1B, ZBTB48, TRMT2A,
MAN2C1, AKAP17A, PABPN1, INO80E, TSPYL2, KAT2A, DTX3, CDK5RAP3, TELO2, CPSF7, GIGYF1, PPP1R16A, FAM193B, NFATC4, RHOT2, PARP10, CLASRP, CPSF1, CROCC, ZNF211, NRBP2, FHOD1, SLC16A8, ENGASE, PPP1R35,
ZNF513, PPP6R2, SH2B1, HSF4, DUS1L, MYO15B, PLCH2, ABHD17A, PRKRIP1, LRCH4, LENG8, ARHGAP27, CCDC154, ZMIZ2, D2HGDH, SRRT, AHSA2P, ACAP3, POGZ, MTA1, CLCN7, TMEM259, NPIPB3, PBX2, TPCN1,
UBA7, ZNF76, MBD6, WDR6, TNS2, TMEM234, TCIRG1, SNAPC4, FBF1, NPEPL1, NEIL1, USP20, PLA2G6, INPPL1, MXD4, KAT8, TUT1, XAB2, CXXC1, KIFC2, TAF6L, BAHCC1, MUS81, TSPOAP1, RING1,
SFSWAP, LZTR1, MTMR9LP, SH3GLB2, SPATA20, GTF2IP20, PPP1R12C, TSC2, PHF1, TBKBP1, HIP1R, ZNF316, ADAMTS10, CNTROB, LRRC14, ULK3, CHKA, DLG4, HDAC1, RGL3, GSDMD, RP11-168A11.4, SPTBN5, HDAC5, LIMS2,
LAMA5, ACADVL, IZUMO4, NISCH, EEF1D, MROH1, ACCS, ARVCF, RP11-231C14.4, AKT1, DCST2, ZNF205, CDK9, AC255361.1, CNOT3, DOCK6, HDAC10, SIX5, PAN2, UBTF, DENND6B, CLK2, YJU2B, ZDHHC8, ADCY4,
ARHGEF19, APBB3, MAP3K11, GRK2, FAM156B, TIA1, ABHD14B, NHERF2, MAP3K6, RUSC1, VPS16, TUBGCP6, FHIP2B, IL17RC, MED25, PAXX, TAOK2, BCL7C, TRPC2, NADSYN1, TYK2, IDUA, DENND4B, CCDC188, SRRM2,
NUMA1, PIGQ, STK25, HYAL2, ARAP1, TLE5, RAPGEFL1, PIGG, OGFR, PATZ1, CEP131, TDRD10, CTBP2, AAAS, MICALL2, SYMPK, NAPRT, AC093838.4, RHPN1, ARFGAP1, DPP7, MSANTD2, FGF17, KIF22, GPR17,
FAM157A, CRIP2, KLKB1, FAAH, RECQL5, SRSF11, DCAF8, SART1, EXD3, LTBP3, PCBP4, PKD1, NKX2-1, ASCC2, WDR90, PLXNB1, LRRC75B, PABPC1L, AGAP3, FBRS, ARHGAP33, LIG1, RXRB, VARS2, RP11-206L10.2,
RNF31, AUP1, ERCC5, RUSF1, COL18A1, SCNN1D, GIT1, ZSCAN18, GOLGA6L9, ATN1, BMP1, SUPT5H, DEF8, RAPGEF3, DRG2, RBM6, TNK2, ABHD16B, LCAT, CACNA1I, SAFB2, NLRP1, RTEL1, PYROXD2, GAK,
SLC35E2B, POLRMT, AP1G2, DVL1, PICK1, TRAF4, PHF2, RALY, IFT140, TRAPPC14, DYNC2I2, PLEKHO1, ANAPC2, RBM5, ACOX2, SLC22A17, ANKRD24, MST1, VPS9D1, GOLGA8B, GBA2, ACBD4, MNMIP1, PHLDB1, ATXN7L3,
RGL2, SLC25A29, HEXD, ALS2CL, GSE1, FNBP4, RP11-514P8.6, CDC37, MROH6, LUC7L, FBXL6, PLCG1, UNK, SAXO4, REG1A, MLXIPL, ARHGEF17, FAM76B, MUC6, PRPF39, INF2, CRNN, NPIPB5, SRSF5, SSBP4
